Organism: Homo sapiens
Source: miEAA, NPInter mature

microRNAs (4):
hsa-miR-760, hsa-miR-326, hsa-miR-582-3p, hsa-miR-330-3p

microRNA set: NONHSAG053648
